# KPNA4

Organism: Homo sapiens
Source: miEAA, miRTarBase mature

microRNAs (62):
hsa-miR-1277-5p, hsa-miR-1285-5p, hsa-miR-143-5p, hsa-miR-148a-3p, hsa-miR-148b-3p, hsa-miR-152-3p, hsa-miR-181b-5p, hsa-miR-190a-3p, hsa-miR-20a-3p, hsa-miR-27b-5p, hsa-miR-28-5p, hsa-miR-30a-5p, hsa-miR-3139, hsa-miR-3173-3p, hsa-miR-3190-5p, hsa-miR-329-3p, hsa-miR-33a-3p, hsa-miR-33a-5p, hsa-miR-33b-5p, hsa-miR-362-3p, hsa-miR-3675-3p, hsa-miR-3681-5p, hsa-miR-375-3p, hsa-miR-3924, hsa-miR-3926,
hsa-miR-3941, hsa-miR-3978, hsa-miR-409-3p, hsa-miR-4264, hsa-miR-4428, hsa-miR-4477b, hsa-miR-4659a-3p, hsa-miR-4659b-3p, hsa-miR-4684-5p, hsa-miR-4700-3p, hsa-miR-4738-3p, hsa-miR-4778-3p, hsa-miR-4786-5p, hsa-miR-4789-3p, hsa-miR-4789-5p, hsa-miR-4797-3p, hsa-miR-5011-5p, hsa-miR-548ag, hsa-miR-548ai, hsa-miR-548ba, hsa-miR-548c-3p, hsa-miR-548s, hsa-miR-567, hsa-miR-570-5p, hsa-miR-603,
hsa-miR-6080, hsa-miR-6083, hsa-miR-6771-3p, hsa-miR-6849-3p, hsa-miR-6849-5p, hsa-miR-6875-3p, hsa-miR-6891-5p, hsa-miR-708-5p, hsa-miR-7151-3p, hsa-miR-7856-5p, hsa-miR-8485, hsa-miR-924
